Organism: Sus scrofa
Source: miEAA, miRBase Cluster precursor

microRNAs (2):
ssc-mir-217-1, ssc-mir-216-1

microRNA set: chr3 90058975 90065813
